EPHA7
Homo sapiens, miEAA, NPInter mature

microRNAs (100):
hsa-miR-103a-2-5p, hsa-miR-107, hsa-miR-1179, hsa-miR-1180-3p, hsa-miR-1207-3p, hsa-miR-1208, hsa-miR-124-3p, hsa-miR-1252-5p, hsa-miR-125a-3p, hsa-miR-125b-1-3p, hsa-miR-125b-5p, hsa-miR-1265, hsa-miR-1276, hsa-miR-1278, hsa-miR-1297, hsa-miR-1299, hsa-miR-1303, hsa-miR-130b-3p, hsa-miR-134-5p, hsa-miR-137-3p, hsa-miR-138-2-3p, hsa-miR-143-3p, hsa-miR-154-3p, hsa-miR-15a-3p, hsa-miR-15b-3p,
hsa-miR-16-1-3p, hsa-miR-1827, hsa-miR-18a-3p, hsa-miR-18b-3p, hsa-miR-195-3p, hsa-miR-196a-3p, hsa-miR-196b-3p, hsa-miR-202-3p, hsa-miR-204-5p, hsa-miR-2054, hsa-miR-210-3p, hsa-miR-211-5p, hsa-miR-2113, hsa-miR-2117, hsa-miR-218-1-3p, hsa-miR-26a-2-3p, hsa-miR-26b-3p, hsa-miR-27b-3p, hsa-miR-30e-3p, hsa-miR-3118, hsa-miR-3146, hsa-miR-3165, hsa-miR-3173-3p, hsa-miR-320a-3p, hsa-miR-320b,
hsa-miR-320c, hsa-miR-320d, hsa-miR-320e, hsa-miR-331-3p, hsa-miR-33a-3p, hsa-miR-33b-3p, hsa-miR-34c-3p, hsa-miR-380-3p, hsa-miR-382-3p, hsa-miR-409-3p, hsa-miR-424-3p, hsa-miR-4273, hsa-miR-4282, hsa-miR-4287, hsa-miR-4307, hsa-miR-4310, hsa-miR-4311, hsa-miR-4319, hsa-miR-432-3p, hsa-miR-4465, hsa-miR-448, hsa-miR-449c-3p, hsa-miR-455-3p, hsa-miR-4735-3p, hsa-miR-485-3p,
hsa-miR-487a-3p, hsa-miR-493-3p, hsa-miR-497-3p, hsa-miR-499a-3p, hsa-miR-506-3p, hsa-miR-511-5p, hsa-miR-513a-3p, hsa-miR-548u, hsa-miR-551b-3p, hsa-miR-554, hsa-miR-573, hsa-miR-600, hsa-miR-615-3p, hsa-miR-628-3p, hsa-miR-629-3p, hsa-miR-636, hsa-miR-653-5p, hsa-miR-6838-5p, hsa-miR-7-2-3p, hsa-miR-711, hsa-miR-770-5p, hsa-miR-921, hsa-miR-942-5p, hsa-miR-943, hsa-miR-944
